GO term: secretion
Species: Pseudomonas aeruginosa PAO1
Database: Gene Ontology annotations
Description: The controlled release of a substance by a cell or a tissue.
Identifier: GO:0046903
Parent terms: is a transport
Child terms with annotated genes: icosanoid secretion (1); secretion by cell (132)
Aspect: biological process
Evidence codes: IDA direct assay; IEA electronic annotation

Genes annotated directly (5):
- popN (type III secretion outer membrane protein PopN): involved in, IEA
- aprE (alkaline protease secretion protein AprE): involved in, IDA PMID:1427098
- aprF (alkaline protease secretion protein AprF): involved in, IDA PMID:1427098
- pilF (type 4 fimbrial biogenesis protein PilF): involved in, IDA PMID:18776008
- aprD (alkaline protease secretion ATP-binding protein AprD): involved in, IDA PMID:1427098

Further genes annotated to more specific terms (130):
plpD, pscH, pscB, PA2675, pilC, secE, PA2685, pscQ, xcpP, pilQ, secG, PA0687, PA2463, PA1661, xcpX, PA1511, pscC, PA2684, PA1382, PA1665, PA1658, stk1, pscL, fliQ, PA1667,
xcpV, PA1669, PA0683, PA1659, typA, PA4624, PA1662, PA1699, PA0677, PA0095, PA5090, PA0686, plcB, PA2542, xcpU, PA0689, PA1701, pscK, PA5134, flhA, xcpZ, PA1711, lipA, PA1664, exsC,
fimU, fliP, PA0572, pscF, rcpA, PA1663, dnaK, plcN, PA4540, PA2633, pscU, PA0685, pscD, PA1702, PA0678, PA1692, xcpS, pcrV, PA0099, pscJ, PA0682, flhB, fliI, PA3140, rsmA,
PA0688, fimT, hasD, PA0692, PA2939, xcpY, PA0262, pscR, lon, PA0092, prpL, PA3294, xcpW, PA5266, rbsC, PA0040, PA1473, pscE, plcH, pscG, PA1657, cbpD, lasA, PA1660, PA3842,
PA2543, PA2674, PA2676, xcpT, stp1, lasB, PA0690, PA1887, phoA, xcpQ, pcrH, PA0680, pscP, PA1668, xqhA, vgrG1a, PA4857, PA0093, PA1697, PA3486, pscI, PA1700, PA2373, PA0681, pcrD,
pscO, lipC, PA1656, xcpR, PA1666
